Gene list: abnormal sperm axoneme morphology
Species: Mus musculus (genes given as human orthologs)
Database: Harmonizome dataset MPO Gene-Phenotype Associations
Description: any structural anomaly of the central core of the sperm flagellum, composed of a ring of 9 outer microtubule doublets surrounding a central pair; inner and outer dynein arms project from each of the outer 9 doublets, and these arms are responsible for generating the motive force of the flagellum; in addition, 9 radial spokes, each of which originates from 1 of the 9 outer microtubular doublet pairs, project inward toward the central pair in a helical fashion (Mammalian Phenotype Ontology, MP_0009838)
Link: http://www.informatics.jax.org/searches/Phat.cgi?id=MP:0009838
Set type: phenotype
Association: gene-phenotype associations from phenotyping studies of knockout mice
Measurement: association by various assays depending on phenotype

Genes (17):
ENO4, FSHR, KATNB1, MEIG1, MNS1, NEURL1, ODF2, PLA2G3, SPAG16, SPAG6, SPEF2, SPMAP2, TEKT2, TNP2, TPGS1, TTLL5, VDAC3
